Gene list: r1 part of principal trigeminal sensory nucleus
Species: Mus musculus (genes given as human orthologs)
Database: Harmonizome dataset Allen Brain Atlas Adult Mouse Brain Tissue Gene Expression Profiles
Set type: tissue
Association: gene-tissue associations by differential expression of gene across tissues
Measurement: gene expression by in situ hybridization

High expression (526):
FITM2, ACKR3, ABHD16B, DNAI1, CCT8L2, ADAM30, PFDN4, MALSU1, DNM2, OR4K2, GDAP2, RBM18, TSPO2, SERPINA7, PTBP1, TESMIN, IRX3, DSCC1, ACMSD, LYPD5, NAE1, MNAT1, XAF1, NOG, RMP64,
BPIFB2, BEST1, GHRL, CCDC18, GDF2, TSEN2, LRIF1, FGD4, PKHD1, TRMT44, FPGS, SPDEF, SLMAP, RNF216, GGPS1, AP5Z1, APOH, PRAP1, TMEM52, PTH, OPTC, TTC21B, FBXO36, HPN, GPR68,
PTHLH, PARP12, SLC16A7, TMPRSS7, IRAG2, METTL16, PPP3R2, KIF1C, TRMT10B, RSBN1, SPIRE2, CCT6A, C6orf120, ZBTB12, VEGFA, CD300LB, JMY, ZMAT1, RHOBTB1, SAMD4A, L3MBTL4, NR6A1, WDR11, MARVELD3, ARL9,
ATP9A, NEUROG2, TSC1, PROX2, RAB10, ZNF454, NOP10, PRMT7, FKBP8, REG1B, SRPRA, PLOD2, UBAP1, ATP8B1, JMJD6, KIF27, RILP, CAVIN3, TMEM59L, CCDC120, INKA1, LDLRAD3, GLP2R, ARK2N, MAGEA10,
BMPR1A, POC1B, FHIP2A, SEPTIN14, MEIS3, TMEM267, ZNF212, SERF2, POLR2J, CBLC, KRTAP13-2, ISL2, DRAXIN, UBD, MTMR4, PLPP4, RNF24, FLI1, SOCS4, MYO1E, WNT7A, HNRNPH2, TMEM71, UBR7, DOK3,
TOGARAM1, MGAT3, UTP11, ARFGEF2, ARPC5L, SLC10A5, EGFL8, ZSWIM1, MOCOS, FDXACB1, TAF3, IFNA4, VIPAS39, NR1D2, VAX2, PCDHGB5, PCID2, TRIM14, CDK1, NLRP9, C2orf69, LYZL1, DNAJC18, PCDHB11, SRGAP1,
B3GNT7, MYDGF, ANKRD9, GNA14, ATXN2, NHLRC3, ZNF274, UPK1A, LRIG2, PEX7, PKIB, NEK4, SLC6A17, THOC1, LY6G5C, KRT75, NIPAL1, CCSER2, ADAP2, ZSWIM4, PLK4, S100A3, LBH, G3BP2, MOB1B,
ANXA9, ICE2, TCAP, OR51I1, FGF17, RUNX2, GJD3, UGT1A4, IL12RB2, TRABD, IL10RA, SLC35E1, MMS22L, SMC2, PDE1C, ACSL4, CENATAC, MARCHF1, JHY, GPANK1, ERH, TASL, PRR5L, GNPDA1, GJA5,
C1orf162, ANKRD16, SHARPIN, GUCY2F, CARD19, NDUFS6, PPIF, UFM1, ITIH4, TDP2, FKBP10, CPLANE2, TGFBRAP1, CTNNAL1, PLEKHH2, APOOL, HAO1, MBTPS2, OTOP2, EIF3E, FAF1, TMEM151B, SEC14L3, CST6, FLYWCH1,
AP1M1, TSPYL4, ZFP41, SAP30L, IQUB, TMEM50B, NDUFB3, LRIG3, CD72, CYTH4, GMNC, SAT1, GAMT, FOXP3, TMEM202, PWWP3B, IL18R1, TEAD2, NCBP3, CSAD, XPO4, ARFIP1, B4GALT2, POLG2, NUP35,
OR2AG1, ZNF182, TAF1C, KIF6, MYF6, ZCCHC4, PYCR3, IFT88, RHBDD3, MISP, VPS33B, PXK, ANKRD26, SUGT1, CD177, RANBP3, SPATA22, GK, PNCK, MOB2, PTPRE, ZC4H2, TNNI2, PCGF3, MTA3,
HMGXB4, PRDM15, MYOM2, RAB38, FBXW5, TPRA1, ZMIZ1, C5orf46, WFDC9, CCDC14, TXK, PPA2, TNFRSF13B, USP36, UBE4B, DDA1, PGM3, JPT2, TKFC, SPATA6, APEX1, FNBP4, PRKAA1, CCT7, NECTIN4,
CA7, FBN2, SUPT4H1, UBXN2A, SPR, PKD2L1, CTR9, TERF2IP, PAX5, ARHGDIB, SCAMP1, KIAA1614, PDGFD, HAS2, HSF4, GPN1, WDR27, ZRANB3, CYP2R1, SGF29, DPEP3, RNASE1, COPS7B, ASXL2, ATP5MG,
SPACA4, DDX42, MYADML2, SHOX2, FAM120A, ZNF655, GGACT, AIFM1, PDRG1, OTUD6B, FCMR, NOP53, UNKL, ITPRIP, PEAR1, ACAT1, XCR1, SF3B4, CDH7, SDR9C7, NUDT2, ERCC4, LTV1, PLA2G1B, RORC,
SMIM24, RPL24, GCM1, TLX3, FARSA, ZFYVE1, RBM39, CALCB, TEX13A, CFAP410, POLR1E, PDCD10, RBMX, LGMN, PUF60, PXN, MRPL44, SLC12A2, VEGFD, COX15, TIGD5, PLA2G2D, IFI44L, DNTTIP1, ZNF48,
CD164L2, ACSF3, TEX9, SCRG1, MYO3A, ST8SIA6, PLEKHF2, RAD9B, GPX4, KANSL3, GGH, RBAK, CFL1, ZBTB44, RANBP6, RRN3, KCNK10, RUVBL1, SPZ1, ALKBH6, SLC16A11, AAMDC, LRRC1, COIL, SERINC1,
S100A1, PRDM14, ZFYVE26, H2AJ, ECSCR, SIM1, DMP1, ZNF622, BTBD6, RAB9B, BLNK, WDR59, SP6, MKNK2, BRSK1, MFNG, AZIN2, SSTR3, KIAA0825, ABRAXAS1, FABP2, RASL12, NUP210L, WDR44, CNTNAP1,
THG1L, ECM1, ANKRD22, GHITM, GRK6, GSDMA, HIF1AN, AP5S1, SPATA20, CERS2, PHF10, TMEM240, TAF9B, SLC19A2, RBM8A, MVB12B, NSUN3, LIPI, UGT2A3, RBL2, PFKFB2, ZNF12, CIMIP5, SHLD2, NUP85,
ACSM2A, LEMD2, TOP1MT, SLC38A11, ZMYM1, LPIN3, PYGO1, ENAM, GPAA1, SPIDR, IHH, EFR3A, CD300A, ZCWPW2, ANKAR, GOLPH3, TBX4, HCCS, POU4F2, TRAF3IP3, TTC8, LIMA1, KCNT1, SPATA46, FAP,
SEH1L, CGRRF1, KCNK15, FAM228B, DHX38, PSCA, SLC10A6, RASSF5, TSC22D2, GSC, DNMBP, PHPT1, KCTD18, HP1BP3, ABTB2, KLHL22, FKBP7, CPEB3, HAPLN1, SLC10A2, PPY, PSTK, ZKSCAN1, RBP2, RERE,
DHRS1, DGLUCY, EEF1AKMT1, ANAPC11, CABLES2, TMEM243, SDHAF2, STK35, TATDN2, GRXCR1, TBX22, SP110, WNT11, ATP12A, CEP250, AHCYL1, NHLRC2, DIPK2A, QTRT2, BANF1, PHTF1, ARIH2, OIT3, VGLL2, ABCG1,
LRP2BP

Low expression (422):
HNF4G, CNTLN, DTL, DEFB116, CCNB2, RFX3, LSM1, UNG, PHETA2, EFCC1, TRIM27, KIF18A, CEACAM19, MICU2, DNAL1, STX12, ZW10, SSPN, TXN2, DOCK7, CRBN, PTPN1, PCDH9, MAPK1IP1L, SLFNL1,
POU5F1, CREB3L1, DDN, FASTKD5, THAP2, CFAP251, NDUFB10, ETFDH, NEK5, TICAM1, PCK2, TGM6, BMP3, KRTCAP2, CEP57, GRK4, HSD17B14, C6orf141, ZC2HC1B, C10orf62, C1orf210, LIPK, CD300LG, PLEKHM3, DNAH2,
TEX46, PTX3, LSP1, IL7R, SULF1, DMRTA1, RAMP1, PLXNC1, HEMGN, FST, TNFSF18, CEP112, ABHD17C, SCN7A, GEMIN5, KRT81, RIN3, TMEM132D, PTPRT, WDR74, HSPA2, ATOH8, HYCC1, ANKRD39, OR10Q1,
SLC16A3, CLRN3, ZNF560, LENG1, PODNL1, SLC22A23, HSF2, ASPM, MSR1, PNRC2, GRHL2, C8orf74, TRUB1, LRRC30, DCX, GPC3, SLC10A1, UBA1, PKD1L2, NT5DC1, PRPH2, RFC1, TMEM38A, VKORC1, CRABP2,
NEXN, MAEL, FBXL7, CLDN23, HNF1A, HAUS2, TMEM237, BIRC3, WBP2NL, PTGS2, MNX1, ISLR2, OTULINL, MS4A13, PJA2, PMS1, COPZ1, TMEM38B, EBI3, RPL30, SKAP1, ZNF512B, RNF151, RNF186, ASF1A,
CEP89, SPACA1, TBC1D8B, SPEF1, RGS9BP, TRIM8, ECI1, LTF, DPYD, TMEM54, LIPH, LCN12, CYSLTR2, TMEM236, RRAS, LAT2, HFM1, GSTM1, UTF1, ODAM, VHL, NAB2, FARS2, TBC1D32, ATG9B,
NEK8, CPNE8, CETN3, FLRT1, PMEPA1, TAC3, PRRX1, MEIG1, MAP3K2, ADCY4, ZNF593, CTBP1, AP1G1, HDAC10, TMEM119, RAVER1, OR4C45, MCM2, CXCR4, EMILIN3, TMEM64, ITGA1, GPR179, ARPC2, MARCO,
RBM15, RAB11FIP3, XKR5, SPATA31G1, IL21R, ABCB4, TYRP1, MMD2, BEND3, KDM8, NTRK2, CCL13, OR10V1, WFDC5, VIPR1, TFAM, PBK, RPP21, TBXT, PRR9, XKR9, ARL15, ZNF341, CAPSL, ACVR2B,
FOXG1, TTLL10, CFAP298, MCM8, PIK3CG, CCR10, ITIH1, PUS3, RIPK3, LRRC57, MKRN2OS, TRMT1L, CIMAP1D, MORN1, RRAS2, CTC1, ADAMTS15, ESS2, CYTH2, GATA3, OSGIN2, SHCBP1L, TESK1, TECPR2, RCOR2,
R3HDM1, C12orf56, TRIM39, GNGT1, RPS6KA6, ZWINT, PPP1R7, LUM, PSORS1C2, EEF1B2, BBOX1, PDK4, OR56A3, BATF2, MUSK, CPSF6, CXCL2, DUSP14, PCSK4, ADGRE1, CCND1, PROK2, OR4K5, CCDC180, HTATIP2,
FOXL1, RAB29, CCNJ, TWIST2, CCDC97, PPP1R9A, UBE2K, ARL6, GLT6D1, SLC37A2, MAPK1, PRPF18, ALDH1B1, TOE1, MTCH1, EXOC7, ARK2C, SLFN12L, CABP2, PRRC2B, ALKBH8, COBLL1, CASR, SH3RF1, GPAT3,
MS4A7, MAP9, DPY19L2, PCDHB5, GUCY1B1, KPNB1, ZNF799, APEX2, SMARCD3, SLC35B3, EPS8L1, CMKLR2, QPRT, ZBTB2, FAM76A, HTT, APOL6, TTC27, PSMA5, OR10W1, DPY19L1, ABHD2, CDO1, TNR, ZNF628,
OR2T8, USP21, SPATA13, MRPL50, CLEC4G, MAGEB5, ARPC3, KRT28, RSPH3, PAXX, SETDB2, IL12RB1, COQ8B, F13A1, SMAD2, HES1, SNX13, STAU2, SEZ6L, CYB561D2, TGFB1I1, NCCRP1, ZNF395, ARL6IP5, SETBP1,
LHFPL1, FILIP1, TRPV6, GPC4, TSPAN31, GTF2I, SLC38A7, BTBD8, ADAM10, ZNF790, PRDM5, GPR19, GRB2, FOXF1, POLDIP3, KCNMB1, C2orf81, ATP5MC1, RPL27A, NDC80, CLINT1, NAGLU, BCL3, ZNF296, SPRED3,
A1CF, NEURL1B, IRF8, AUNIP, SYCE3, NEURL4, LYSET, TMEM138, ARL5B, CPT1A, CNTNAP3, LOC152586, BRCA2, WNT6, COX17, GABRA2, HENMT1, GAPT, CIB1, PDE8A, PELI1, ALPK1, CYP7B1, RIPPLY2, CD300C,
TMIGD1, ZDHHC22, AJUBA, UCP1, MMP16, CCDC71L, ZNF707, DYRK2, CFAP100, PIGF, TMEM151A, ERCC8, HOXB13, PPIP5K2, SELP, SPATA7, ADCY6, SSBP1, COPZ2, WDR86, ANKRD1, PRKAB1, TADA2B, SLCO6A1, RPAP3,
PUDP, MIOS, ADGRB3, LYPD6, OPN1LW, CPN1, LSM10, CYYR1, CERT1, HELT, MYO3B, TRIM21, ADH7, HSPA13, VPS29, PPP1R2, HOXC6, ST6GALNAC3, FANCB, OSTM1, EXOC3, AICDA
